left lung lobar bronchus epithelium
Mus musculus, Alliance of Genome Resources curated wild-type expression

Identifier: EMAPA:17658
Parent terms: is a left lung epithelium; is a lobar bronchus epithelium; part of left lung lobar bronchus
Aspect: anatomical structure

Genes expressed here (2):
- Cdh1 (cadherin 1): (TS21, immunohistochemistry) PMID:23466739
- Ugt2b34 (UDP glucuronosyltransferase 2 family, polypeptide B34): (TS23, RNA in situ) PMID:21267068
